# peptide modification

Organism: Arabidopsis thaliana
Source: Gene Ontology annotations
Aspect: biological process
Evidence codes: IEA electronic annotation

The covalent alteration of one or more amino acid residues within a peptide, resulting in a change in the properties of that peptide.

Genes annotated directly (3):
- GCL2 (GCR2-like 2): involved in, IEA
- GPCR (G protein coupled receptor): involved in, IEA
- GCL1 (GCR2-like 1): involved in, IEA

Identifier: GO:0031179
Parent terms: is a peptide metabolic process
